GOBP_CELL_JUNCTION_ASSEMBLY
Mus musculus, MSigDB 2026.2.Mm, GO biological process

cell junction assembly

Exact source: GO:0034329

Members (552):
2610042L04Rik, Abi2, Abi3, Abi3bp, Abl1, Ace, Ace2, Ache, Actb, Actg1, Actn1, Actn2, Actn3, Actn4, Actr3, Acvrl1, Add2, Adgrf1, Adgrl1, Adgrl2, Adgrl3, Adnp, Afdn, Agrn, Agt,
Ahi1, Ajuba, Akap5, Ankrd28, Aplnr, Apod, App, Arf6, Arhgap12, Arhgap32, Arhgap33, Arhgap4, Arhgap6, Arhgef15, Arhgef9, Arl2, Asic1, Asic2, Bcl2, Bcr, Bdnf, Bhlhb9, Bsn, C1ql2, C1ql3,
Cacna1a, Cadm1, Camsap3, Capn2, Caprin1, Capza1, Carmil3, Caskin1, Cav1, Cbln1, Cbln2, Cbln4, Cc2d1a, Ccdc141, Cd9, Cdc42, Cdh1, Cdh10, Cdh11, Cdh12, Cdh13, Cdh15, Cdh17, Cdh18, Cdh19,
Cdh2, Cdh20, Cdh22, Cdh24, Cdh26, Cdh3, Cdh4, Cdh5, Cdh6, Cdh7, Cdh8, Cdh9, Cdhr18, Cdk5, Cdkl5, Cfl1, Cgn, Cgnl1, Chd4, Chrnb2, Clasp1, Clasp2, Cldn1, Cldn11, Cldn18,
Cldn19, Cldn3, Cldn5, Cldn6, Cldn9, Clmp, Clstn1, Clstn2, Clstn3, Cntn5, Cntnap1, Cntnap2, Col16a1, Col17a1, Colq, Coro1c, Coro2b, Cpeb3, Crb3, Cript, Crk, Crkl, Crmp1, Crtac1, Csmd2,
Ctnna1, Ctnnb1, Cttn, Cul5, Cux2, Cyfip2, Dag1, Dapk3, Dbnl, Dclk1, Dcx, Dkk1, Dlc1, Dlg1, Dlg4, Dlg5, Dmtn, Dnm3, Dock1, Dock10, Dock4, Dock7, Dpysl2, Drd2, Dscam,
Dsg2, Dsg3, Dst, Dusp22, Dusp3, Dvl1, Ect2, Eef1a2, Eef2k, Efhc2, Efna5, Efnb1, Efnb2, Efnb3, Egflam, Eif4g1, Elavl2, Elfn1, Elmo1, Enpp2, Epb41l3, Epb41l5, Epha2, Epha3, Epha7,
Ephb1, Ephb2, Ephb3, Erbb4, Esam, Exoc7, F11r, Fam107a, Farp1, Fbf1, Fbxo45, Fer, Fermt2, Fgf13, Fgfr1, Fkrp, Flcn, Flot1, Flrt2, Flrt3, Fmn1, Fn1, Frmpd2, Fscn1, Fzd1,
Fzd5, Gabra1, Gabra2, Gabra3, Gabra4, Gabra5, Gabra6, Gabrb2, Gabrb3, Gabre, Gabrg1, Gabrg2, Gabrg3, Gap43, Gdf2, Ghrl, Ghsr, Gja1, Gja10, Gja5, Gjb2, Gjb6, Gjc1, Gjd3, Gna13,
Gnpat, Gpbar1, Gpc4, Gpm6a, Gpm6b, Grem1, Grhl2, Gria1, Grid2, Grin1, Grm6, Gsk3b, Hapln4, Hdac7, Hipk1, Hopx, Hrg, Htr4, Icam5, Iglon5, Igsf11, Ikbkb, Il17a, Il1b, Il1rap,
Il1rapl1, Il1rapl2, Ildr1, Iqgap1, Iqsec1, Iqsec2, Irx3, Itga2, Itga5, Itgav, Itgb1, Itgb1bp1, Itgb3, Itgb4, Jam3, Jup, Kcnj8, Kdr, Kirrel3, L1cam, Lama3, Lamc1, Large1, Lats1, Ldb1,
Lgi2, Lhfpl4, Limch1, Lims1, Lin7a, Lin7b, Lin7c, Lingo2, Lrfn1, Lrfn3, Lrfn4, Lrfn5, Lrit1, Lrit3, Lrp1, Lrp4, Lrrc4, Lrrc4b, Lrrc4c, Lrrn1, Lrrn3, Lrrtm1, Lrrtm2, Lrrtm3, Lrrtm4,
Lrtm1, Lrtm2, Lsamp, Lsr, Lzts1, Lzts3, Macf1, Magi2, Map1b, Map4k4, Mapt, Mark1, Marveld2, Marveld3, Mdga1, Mdga2, Mecp2, Mef2c, Micall2, Mmp14, Mpdz, Mpp7, Musk, Mycbp2, Myh9,
Myo1c, Myo6, Myo9a, Myoc, Nae1, Nckipsd, Nectin1, Nectin3, Nedd4l, Nedd8, Negr1, Neurl1a, Nfasc, Nlgn1, Nlgn2, Nlgn3, Nlgn4l, Npas4, Nphp1, Nphp4, Nphs1, Nptn, Nptx1, Nptxr, Nr1h4,
Nrg1, Nrg2, Nrg3, Nrp1, Nrxn1, Nrxn2, Nrxn3, Ntm, Ntn1, Ntng2, Ntrk3, Numb, Numbl, Ocel1, Ocln, Ogt, Opcml, Ophn1, Osbpl3, Oxt, Oxtr, Pak2, Palm, Pard3, Patj,
Pcdh17, Pcdh7, Pclo, Pdcd6ip, Pdgfb, Pdlim5, Pdpk1, Pdzd11, Peak1, Pecam1, Phldb2, Pik3r1, Pip5k1a, Pkn2, Pkp1, Pkp2, Pkp3, Pkp4, Plec, Plxna1, Plxna2, Plxna3, Plxna4, Plxnb1, Plxnb2,
Plxnb3, Plxnc1, Plxnd1, Pmp22, Podxl, Pof1b, Poldip2, Ppm1f, Ppp1r9a, Ppp1r9b, Prickle1, Prickle2, Prkaca, Prkca, Prkch, Psd, Pten, Ptk2, Ptk2b, Ptpn1, Ptpn11, Ptpn13, Ptpra, Ptprd, Ptprj,
Ptprk, Ptpro, Ptprs, Pum2, Pxn, Rab13, Rab17, Rab29, Rab40c, Rac1, Rac3, Ramp2, Rap1a, Rap1b, Rap2a, Rapgef1, Rapgef2, Rcc2, Reln, Rhoa, Rhoc, Rhod, Rhog, Rhpn1, Rnf7,
Rnf7l, Robo1, Rock1, Rock2, Rps6, Rtn4, Rtn4r, S100a10, S1pr2, Samd4, Sdc2, Sdc4, Sdcbp, Sdk1, Sdk2, Sema4a, Sema4c, Sema4d, Senp1, Setd5, Sh3bp1, Shank2, Shank3, Sigmar1, Sipa1l1,
Six1, Six4, Slc12a5, Slc25a46, Slc32a1, Slc39a9, Slit1, Slit2, Slitrk1, Slitrk2, Slitrk3, Slitrk4, Slitrk5, Slitrk6, Slk, Smad3, Smad7, Snai1, Snai2, Snca, Sorbs1, Sptbn2, Src, Srcin1, Srf,
Srgap1, Srgap2, Srgap3, Srpx2, St8sia2, Stau2, Ston1, Syndig1, Taok2, Tbcd, Tbx5, Tek, Tesk2, Thbs2, Thsd1, Thy1, Tjp1, Tln1, Tlr2, Tnf, Tns1, Traf6, Trim47, Trpv4, Tsc1,
Tspan11, Ube2m, Ube2v2, Ube3b, Ugt8a, Usp9x, Vapa, Vcl, Vegfa, Vldlr, Vmp1, Vps35, Vstm5, Wdpcp, Wdr1, Whamm, Wnt11, Wnt3a, Wnt4, Wnt5a, Wnt7a, Xlr3b, Xlr4b, Zdhhc12, Zdhhc2,
Zdhhc8, Zfp703
